Breast_Yoshihara10_88genes
Homo sapiens, GeneSigDB

Table 2. Eighty-eight genes composing the progression-free survival-related profile.

Tissue: Ovarian
Study organism: Human
Platform: Agilent_HumanGenome
Source paper: PMID 20300634, T21

Genes (88):
- C4BPA (complement component 4 binding protein alpha)
- ZNF8 (zinc finger protein 8)
- RIIAD1 (regulatory subunit of type II PKA R-subunit domain containing 1)
- EHD1 (EH domain containing 1)
- ST6GALNAC1 (ST6 N-acetylgalactosaminide alpha-2,6-sialyltransferase 1)
- EVA1A (eva-1 homolog A, regulator of programmed cell death)
- AQP10 (aquaporin 10)
- B4GALT5 (beta-1,4-galactosyltransferase 5)
- MBOAT7 (membrane bound acylglycerophosphatidylinositol O-acyltransferase MBOAT7)
- SAR1A (secretion associated Ras related GTPase 1A)
- CIB2 (calcium and integrin binding family member 2)
- KDELR1 (KDEL endoplasmic reticulum protein retention receptor 1)
- PLCE1 (phospholipase C epsilon 1)
- ZNF256 (zinc finger protein 256)
- TMEM17 (transmembrane protein 17)
- ST3GAL6 (ST3 beta-galactoside alpha-2,3-sialyltransferase 6)
- ARFGEF2 (ARF guanine nucleotide exchange factor 2)
- IKZF4 (IKAROS family zinc finger 4)
- SLC25A14 (solute carrier family 25 member 14)
- OBSL1 (obscurin like cytoskeletal adaptor 1)
- MAP6D1 (MAP6 domain containing 1)
- TEKT2 (tektin 2)
- TP53RK (TP53 regulating kinase)
- DNAH2 (dynein axonemal heavy chain 2)
- ADGRE5 (adhesion G protein-coupled receptor E5)
- WDR37 (WD repeat domain 37)
- IL23A (interleukin 23 subunit alpha)
- PEDS1-UBE2V1 (PEDS1-UBE2V1 readthrough)
- CFAP45 (cilia and flagella associated protein 45)
- TIE1 (tyrosine kinase with immunoglobulin like and EGF like domains 1)
- RPS14 (ribosomal protein S14)
- SLC40A1 (solute carrier family 40 member 1)
- LY6K (lymphocyte antigen 6 family member K)
- MMP1 (matrix metallopeptidase 1)
- DERL1 (derlin 1)
- E2F2 (E2F transcription factor 2)
- RPH3AL (rabphilin 3A like (without C2 domains))
- HROB (homologous recombination factor with OB-fold)
- CCL13 (C-C motif chemokine ligand 13)
- SPAG8 (sperm associated antigen 8)
- NUDT22 (nudix hydrolase 22)
- TPCN2 (two pore segment channel 2)
- DIAPH3 (diaphanous related formin 3)
- DNAH7 (dynein axonemal heavy chain 7)
- FAM135A (family with sequence similarity 135 member A)
- GPIHBP1 (glycosylphosphatidylinositol anchored high density lipoprotein binding protein 1)
- TSNAXIP1 (translin associated factor X interacting protein 1)
- SYTL1 (synaptotagmin like 1)
- SLITRK1 (SLIT and NTRK like family member 1)
- MARK4 (microtubule affinity regulating kinase 4)
- FILIP1 (filamin A interacting protein 1)
- FAM217B (family with sequence similarity 217 member B)
- PLA2G4A (phospholipase A2 group IVA)
- CD70 (CD70 molecule)
- RIBC2 (RIB43A domain with coiled-coils 2)
- SAE1 (SUMO1 activating enzyme subunit 1)
- MYL9 (myosin light chain 9)
- BCL2L12 (BCL2 like 12)
- RSPH9 (radial spoke head component 9)
- FOXA2 (forkhead box A2)
- AGR2 (anterior gradient 2, protein disulphide isomerase family member)
- ARAP1 (ArfGAP with RhoGAP domain, ankyrin repeat and PH domain 1)
- HLA-DMB (major histocompatibility complex, class II, DM beta)
- PCNX1 (pecanex 1)
- ZWILCH (zwilch kinetochore protein)
- CSE1L (chromosome segregation 1 like)
- DUSP4 (dual specificity phosphatase 4)
- MAK (male germ cell associated kinase)
- RSPH14 (radial spoke head 14 homolog)
- GART (phosphoribosylglycinamide formyltransferase, phosphoribosylglycinamide synthetase, phosphoribosylaminoimidazole synthetase)
- DLG3 (discs large MAGUK scaffold protein 3)
- RIBC1 (RIB43A domain with coiled-coils 1)
- SKA3 (spindle and kinetochore associated complex subunit 3)
- CCDC9 (coiled-coil domain containing 9)
- C11orf16 (chromosome 11 open reading frame 16)
- CEP162 (centrosomal protein 162)
- SPATA18 (spermatogenesis associated 18)
- ADK (adenosine kinase)
- SH3BGRL2 (SH3 domain binding glutamate rich protein like 2)
- CLDN10 (claudin 10)
- AUP1 (AUP1 lipid droplet regulating VLDL assembly factor)
- ZMYND10 (zinc finger MYND-type containing 10)
- NXPH4 (neurexophilin 4)
- ZNF419 (zinc finger protein 419)
- HK2 (hexokinase 2)
- PDSS1 (decaprenyl diphosphate synthase subunit 1)
- FOXJ1 (forkhead box J1)
- XKR8 (XK related 8)
